Organism: Caenorhabditis elegans
Source: Alliance of Genome Resources curated wild-type expression (part 1 of 2)

Genes expressed here (449):
- hlh-2: (Nematoda Life Stage, immunohistochemistry) PMID:9187144
- unc-98: (Nematoda Life Stage, in situ reporter) PMID:12808046
- tag-243: (Nematoda Life Stage, in situ reporter) PMID:15338614
- sel-9: (Nematoda Life Stage, in situ reporter) PMID:15338614
- M106.3: (Nematoda Life Stage, in situ reporter) PMID:15338614
- hlh-30 (Helix-loop-helix protein 30): (Nematoda Life Stage, in situ reporter) PMID:15338614
- wts-1: (Nematoda Life Stage, in situ reporter) PMID:15338614
- acs-20 (long-chain-fatty-acid--CoA ligase): (Nematoda Life Stage, in situ reporter) PMID:20111596
- hphd-1: (Nematoda Life Stage, in situ reporter) PMID:15338614
- W02B3.4: (Nematoda Life Stage, in situ reporter) PMID:15338614
- ubc-25: (Nematoda Life Stage, in situ reporter) PMID:12763049
- hlh-25: (dauer larva Ce, in situ reporter) PMID:26438299; (larva Ce, in situ reporter) PMID:26438299; 1 more
- arf-1: (Nematoda Life Stage, in situ reporter) PMID:15338614
- srr-3: (Nematoda Life Stage, in situ reporter) PMID:29293491
- cca-1: (Nematoda Life Stage, in situ reporter) PMID:15914662
- mps-4: (Nematoda Life Stage, in situ reporter) PMID:15799965
- lev-8: (Nematoda Life Stage, in situ reporter) PMID:15990870
- F43B10.1: (Nematoda Life Stage, in situ reporter) PMID:15338614
- unc-80 (Protein unc-80): (Nematoda Life Stage, in situ reporter) PMID:17825559
- unc-36: (Nematoda Life Stage, in situ reporter) PMID:15338614
- pal-1: (Nematoda Life Stage, immunohistochemistry) PMID:11133155
- unc-53: (Nematoda Life Stage, immunohistochemistry) PMID:19168673
- hsp-1: (Nematoda Life Stage, in situ reporter) PMID:15338614
- aakg-4: (Nematoda Life Stage, in situ reporter) PMID:24516399
- snr-1: (Nematoda Life Stage, in situ reporter) PMID:15338614
- ZK829.7: (Nematoda Life Stage, in situ reporter) PMID:15338614
- acr-16: (Nematoda Life Stage, in situ reporter) PMID:17081982; (Nematoda Life Stage, in situ reporter) PMID:21423722
- sftb-2: (Nematoda Life Stage, in situ reporter) PMID:15338614
- sra-2: (Nematoda Life Stage, in situ reporter) PMID:15338614
- sup-10: (Nematoda Life Stage, in situ reporter) PMID:24586202; (Nematoda Life Stage, in situ reporter) PMID:14534247
- ogdh-1: (Nematoda Life Stage, in situ reporter) PMID:15338614
- ptb-1: (Nematoda Life Stage, in situ reporter) PMID:15338614
- rpt-3: (Nematoda Life Stage, in situ reporter) PMID:15338614
- srx-1: (Nematoda Life Stage, in situ reporter) PMID:29293491
- unc-89: (Nematoda Life Stage, in situ reporter) PMID:15313609
- lim-8: (Nematoda Life Stage, in situ reporter) PMID:17761533
- rsp-8 (RNA-binding protein;RRM domain-containing protein): (Nematoda Life Stage, in situ reporter) PMID:15338614
- pbrm-1: (Nematoda Life Stage, in situ reporter) PMID:15338614
- unc-94: (Nematoda Life Stage, in situ reporter) PMID:15338614; (Nematoda Life Stage, in situ reporter) PMID:17976644
- apm-3: (Nematoda Life Stage, in situ reporter) PMID:15338614
- hsp-16.2 (Heat shock protein hsp-16.2;SHSP domain-containing protein): (Nematoda Life Stage, in situ reporter) PMID:1550963
- rpl-12: (Nematoda Life Stage, in situ reporter) PMID:15338614
- T22D1.3: (Nematoda Life Stage, in situ reporter) PMID:15338614
- rps-17: (Nematoda Life Stage, in situ reporter) PMID:15338614
- ZK795.3: (Nematoda Life Stage, in situ reporter) PMID:15877817
- unc-29: (Nematoda Life Stage, in situ reporter) PMID:21423722
- mig-38: (Nematoda Life Stage, in situ reporter) PMID:15338614
- srd-32: (Nematoda Life Stage, in situ reporter) PMID:29293491
- endu-2 (EndoU domain-containing protein): (Nematoda Life Stage, in situ reporter) PMID:30104389; (Nematoda Life Stage, in situ reporter) PMID:33627668
- erp-44.1: (Nematoda Life Stage, in situ reporter) PMID:15338614
- parg-1: (Nematoda Life Stage, in situ reporter) PMID:15338614
- nlr-1: (Nematoda Life Stage, in situ reporter) PMID:15338614
- npr-16: (Nematoda Life Stage, in situ reporter) PMID:16480708
- atg-16.1: (Nematoda Life Stage, in situ reporter) PMID:15338614
- C16C10.4: (Nematoda Life Stage, in situ reporter) PMID:15338614
- F41E7.6: (Nematoda Life Stage, in situ reporter) PMID:11928496; (Nematoda Life Stage, in situ reporter) PMID:15574824
- snf-6: (Nematoda Life Stage, in situ reporter) PMID:15318222
- mrps-17 (Small ribosomal subunit protein uS17m): (Nematoda Life Stage, in situ reporter) PMID:15338614
- smim-14: (Nematoda Life Stage, in situ reporter) PMID:24098140
- egl-36: (Nematoda Life Stage, in situ reporter) PMID:9247272
- unc-44: (Nematoda Life Stage, in situ reporter) PMID:15338614
- Y40B1B.7: (Nematoda Life Stage, in situ reporter) PMID:15338614; (Nematoda Life Stage, in situ reporter) PMID:21611156
- uig-1 (PH domain-containing protein;Protein vav): (Nematoda Life Stage, in situ reporter) PMID:16055082
- mls-1: (Nematoda Life Stage, in situ reporter) PMID:11799068; (Nematoda Life Stage, in situ reporter) PMID:17244357
- mig-10: (Nematoda Life Stage, in situ reporter) PMID:15338614
- lgc-34: (Nematoda Life Stage, in situ reporter) PMID:15338614
- pptr-2 (Serine/threonine protein phosphatase 2A regulatory subunit): (Nematoda Life Stage, in situ reporter) PMID:15338614
- paa-1: (Nematoda Life Stage, in situ reporter) PMID:15338614
- nol-6: (Nematoda Life Stage, in situ reporter) PMID:15338614
- sup-12: (Nematoda Life Stage, in situ reporter) PMID:15338614
- kvs-1 (BTB domain-containing protein): (Nematoda Life Stage, in situ reporter) PMID:12533541
- T23B12.6: (Nematoda Life Stage, in situ reporter) PMID:15338614
- rpn-7: (Nematoda Life Stage, in situ reporter) PMID:15338614
- uggt-1: (Nematoda Life Stage, in situ reporter) PMID:32885150
- pat-4: (Nematoda Life Stage, in situ reporter) PMID:12015115
- stn-2: (Nematoda Life Stage, in situ reporter) PMID:18791240
- K08E7.8: (Nematoda Life Stage, in situ reporter) PMID:15338614
- pnk-4: (Nematoda Life Stage, in situ reporter) PMID:15338614
- atp-1: (Nematoda Life Stage, in situ reporter) PMID:15338614
- pad-1: (Nematoda Life Stage, in situ reporter) PMID:15338614
- dct-6: (Nematoda Life Stage, in situ reporter) PMID:15338614
- gid-1: (Nematoda Life Stage, in situ reporter) PMID:15338614
- mua-3: (Nematoda Life Stage, immunohistochemistry) PMID:11470828
- rpy-1: (Nematoda Life Stage, in situ reporter) PMID:15338614
- wdr-48: (Nematoda Life Stage, in situ reporter) PMID:24356955; (Nematoda Life Stage, in situ reporter) PMID:15338614
- miz-1: (Nematoda Life Stage, in situ reporter) PMID:15338614
- clec-5: (Nematoda Life Stage, in situ reporter) PMID:15338614
- rtfo-1: (Nematoda Life Stage, in situ reporter) PMID:15338614; (Nematoda Life Stage, in situ reporter) PMID:21611156
- unc-27: (Nematoda Life Stage, in situ reporter) PMID:15743415; (Nematoda Life Stage, in situ reporter) PMID:16624900; 1 more
- ZK512.2: (Nematoda Life Stage, in situ reporter) PMID:15338614
- tax-6: (Nematoda Life Stage, in situ reporter) PMID:16084527
- tps-1 (Alpha,alpha-trehalose-phosphate synthase): (Nematoda Life Stage, in situ reporter) PMID:33673074; (Nematoda Life Stage, in situ reporter) PMID:15338614
- elo-1 (Long chain fatty acid elongase 1): (Nematoda Life Stage, in situ reporter) PMID:15338614
- gpa-7: (Nematoda Life Stage, in situ reporter) PMID:15338614
- rps-23: (Nematoda Life Stage, in situ reporter) PMID:15338614
- rpt-5: (Nematoda Life Stage, in situ reporter) PMID:15338614
- kin-19: (Nematoda Life Stage, in situ reporter) PMID:15338614
- tnt-2: (Nematoda Life Stage, in situ reporter) PMID:15338614
- cbpl-1: (Nematoda Life Stage, in situ reporter) PMID:21611156; (Nematoda Life Stage, in situ reporter) PMID:15338614
- T24H10.1: (Nematoda Life Stage, in situ reporter) PMID:15338614
- mlp-1: (Nematoda Life Stage, in situ reporter) PMID:15338614
- fbl-1: (Nematoda Life Stage, in situ reporter) PMID:15338614
- R07E5.7: (Nematoda Life Stage, in situ reporter) PMID:15338614
- zag-1: (Nematoda Life Stage, in situ reporter) PMID:15338614; (Nematoda Life Stage, in situ reporter) PMID:12835395
- C18B2.3: (Nematoda Life Stage, in situ reporter) PMID:17848203
- stn-1: (Nematoda Life Stage, in situ reporter) PMID:15338614
- mlc-3: (Nematoda Life Stage, in situ reporter) PMID:15338614
- rab-19: (Nematoda Life Stage, in situ reporter) PMID:24098140
- set-18: (Nematoda Life Stage, in situ reporter) PMID:17848203; (Nematoda Life Stage, in situ reporter) PMID:21611156
- enol-1: (Nematoda Life Stage, in situ reporter) PMID:15338614
- lev-11: (Nematoda Life Stage, in situ reporter) PMID:7666414
- dhc-1: (Nematoda Life Stage, in situ reporter) PMID:15338614
- hsp-16.48: (Nematoda Life Stage, in situ reporter) PMID:1550963
- vdac-1: (Nematoda Life Stage, in situ reporter) PMID:15338614
- unc-7: (Nematoda Life Stage, in situ reporter) PMID:26156999
- C01G6.4: (Nematoda Life Stage, in situ reporter) PMID:17612406
- nid-1: (Nematoda Life Stage, RNA in situ) PMID:10753123
- C16C10.1 (putative mitochondrial carrier C16C10.1): (Nematoda Life Stage, in situ reporter) PMID:15338614
- unc-95: (Nematoda Life Stage, in situ reporter) PMID:15210732
- rig-6: (Nematoda Life Stage, in situ reporter) PMID:23123963
- pcm-1 (Protein-L-isoaspartate O-methyltransferase): (Nematoda Life Stage, in situ reporter) PMID:18977240
- K09A9.6: (Nematoda Life Stage, in situ reporter) PMID:15338614
- cysl-1: (Nematoda Life Stage, in situ reporter) PMID:22405203
- best-3: (Nematoda Life Stage, in situ reporter) PMID:15338614
- sucg-1: (Nematoda Life Stage, in situ reporter) PMID:15338614
- T04A6.1: (Nematoda Life Stage, in situ reporter) PMID:17848203; (Nematoda Life Stage, in situ reporter) PMID:15338614
- ola-1: (Nematoda Life Stage, in situ reporter) PMID:21611156; (Nematoda Life Stage, in situ reporter) PMID:15338614
- pho-14: (Nematoda Life Stage, in situ reporter) PMID:17848203
- scrm-3: (Nematoda Life Stage, in situ reporter) PMID:15338614; (Nematoda Life Stage, in situ reporter) PMID:17612406
- unc-68: (Nematoda Life Stage, in situ reporter) PMID:9730981; (Nematoda Life Stage, immunohistochemistry) PMID:12421563
- egl-20: (L1 larva Ce, in situ reporter) PMID:30106379; (Nematoda Life Stage, RNA in situ) PMID:21653614; 3 more
- unc-112 (Protein unc-112): (Nematoda Life Stage, in situ reporter) PMID:10893272
- klc-2: (Nematoda Life Stage, in situ reporter) PMID:15338614
- rpl-7A: (Nematoda Life Stage, in situ reporter) PMID:15338614
- cpsf-2: (Nematoda Life Stage, in situ reporter) PMID:15338614
- rskn-2: (Nematoda Life Stage, in situ reporter) PMID:15338614
- plr-1: (Nematoda Life Stage, in situ reporter) PMID:25448694
- let-2: (Nematoda Life Stage, in situ reporter) PMID:15338614
- dnj-11: (Nematoda Life Stage, in situ reporter) PMID:15338614
- chup-1: (Nematoda Life Stage, in situ reporter) PMID:15338614
- gst-10: (Nematoda Life Stage, in situ reporter) PMID:15338614
- rpsa-1: (Nematoda Life Stage, in situ reporter) PMID:15338614
- F47B7.2: (Nematoda Life Stage, in situ reporter) PMID:15338614
- atp-3: (Nematoda Life Stage, in situ reporter) PMID:15338614
- dyb-1: (Nematoda Life Stage, in situ reporter) PMID:22131396
- fath-1: (Nematoda Life Stage, in situ reporter) PMID:15338614
- ctn-1 (Alpha-catulin): (Nematoda Life Stage, in situ reporter) PMID:20865173
- nifk-1: (Nematoda Life Stage, in situ reporter) PMID:15338614
- islo-1: (Nematoda Life Stage, in situ reporter) PMID:20019812
- erd-2.1: (Nematoda Life Stage, in situ reporter) PMID:15338614
- vps-36: (Nematoda Life Stage, in situ reporter) PMID:15338614
- sgca-1: (Nematoda Life Stage, in situ reporter) PMID:17848203
- ndua-5: (Nematoda Life Stage, in situ reporter) PMID:15338614
- ergi-3: (Nematoda Life Stage, in situ reporter) PMID:16480708
- chin-1: (Nematoda Life Stage, in situ reporter) PMID:15338614
- unc-15: (Nematoda Life Stage, immunohistochemistry) PMID:3320053
- pdhb-1: (Nematoda Life Stage, in situ reporter) PMID:15338614
- F56C9.10: (Nematoda Life Stage, in situ reporter) PMID:15338614
- did-2: (Nematoda Life Stage, in situ reporter) PMID:15338614
- nas-39 (Zinc metalloproteinase nas-39): (Nematoda Life Stage, in situ reporter) PMID:15338614
- tni-3: (Nematoda Life Stage, in situ reporter) PMID:15743415
- klu-1: (Nematoda Life Stage, in situ reporter) PMID:15338614
- glb-10: (Nematoda Life Stage, in situ reporter) PMID:21611156
- maea-1: (Nematoda Life Stage, in situ reporter) PMID:15338614
- glb-20 (GLOBIN domain-containing protein): (Nematoda Life Stage, in situ reporter) PMID:18844991
- nhl-1: (Nematoda Life Stage, in situ reporter) PMID:15338614
- hsp-16.41: (Nematoda Life Stage, in situ reporter) PMID:1550963
- madd-3: (adult Ce, in situ reporter) PMID:27123983; (Nematoda Life Stage, in situ reporter) PMID:17848203; 1 more
- unc-52: (Nematoda Life Stage, immunohistochemistry) PMID:10512861; (Nematoda Life Stage, in situ reporter) PMID:15338614
- glc-4: (Nematoda Life Stage, in situ reporter) PMID:15338614
- mbf-1: (Nematoda Life Stage, in situ reporter) PMID:15338614
- srpa-68: (Nematoda Life Stage, in situ reporter) PMID:15338614
- unc-103: (Nematoda Life Stage, in situ reporter) PMID:16399684
- blmp-1: (Nematoda Life Stage, in situ reporter) PMID:17244357
- Y54G2A.18: (Nematoda Life Stage, in situ reporter) PMID:15338614
- rer-1: (Nematoda Life Stage, in situ reporter) PMID:15338614
- R02E4.1: (Nematoda Life Stage, in situ reporter) PMID:16480708
- pat-3: (Nematoda Life Stage, immunohistochemistry) PMID:7744961
- lin-1: (Nematoda Life Stage, in situ reporter) PMID:15338614
- unc-1: (Nematoda Life Stage, in situ reporter) PMID:17658257
- wdr-23: (Nematoda Life Stage, in situ reporter) PMID:15338614
- rpl-24 (Large ribosomal subunit protein eL24): (Nematoda Life Stage, in situ reporter) PMID:15338614
- dig-1: (Nematoda Life Stage, in situ reporter) PMID:16887823
- atgl-1: (Nematoda Life Stage, in situ reporter) PMID:15338614
- tor-1: (Nematoda Life Stage, in situ reporter) PMID:24098140
- sahd-1: (Nematoda Life Stage, in situ reporter) PMID:15338614
- cth-2: (Nematoda Life Stage, in situ reporter) PMID:21611156; (Nematoda Life Stage, in situ reporter) PMID:15338614
- aex-2: (Nematoda Life Stage, in situ reporter) PMID:18852466
- shc-1: (Nematoda Life Stage, in situ reporter) PMID:15338614
- zfh-2: (Nematoda Life Stage, in situ reporter) PMID:17244357
- lis-1: (Nematoda Life Stage, in situ reporter) PMID:15338614
- mboa-6 (Lysophospholipid acyltransferase 5): (Nematoda Life Stage, in situ reporter) PMID:15338614
- Y41D4A.4: (Nematoda Life Stage, in situ reporter) PMID:15338614
- tre-2: (Nematoda Life Stage, in situ reporter) PMID:15338614
- mlc-1: (Nematoda Life Stage, in situ reporter) PMID:17848203
- glb-26: (Nematoda Life Stage, in situ reporter) PMID:23251335
- larp-1: (Nematoda Life Stage, in situ reporter) PMID:15338614
- unc-83: (Nematoda Life Stage, in situ reporter) PMID:15338614
- ife-4: (Nematoda Life Stage, in situ reporter) PMID:15338614
- C54D10.5: (Nematoda Life Stage, in situ reporter) PMID:28108553
- ccdc-47: (Nematoda Life Stage, in situ reporter) PMID:15338614
- sli-1: (Nematoda Life Stage, in situ reporter) PMID:23271977
- sup-18: (Nematoda Life Stage, in situ reporter) PMID:24586202
- ddr-2: (Nematoda Life Stage, in situ reporter) PMID:15338614
- nlp-3: (Nematoda Life Stage, in situ reporter) PMID:30677018
- gsp-2: (Nematoda Life Stage, in situ reporter) PMID:15338614
- btbd-10: (Nematoda Life Stage, in situ reporter) PMID:15338614
- C09E9.1: (Nematoda Life Stage, in situ reporter) PMID:15338614
- mig-1: (Nematoda Life Stage, in situ reporter) PMID:17612406
- tns-1: (Nematoda Life Stage, in situ reporter) PMID:21611156; (Nematoda Life Stage, in situ reporter) PMID:15338614
- ttyh-1: (Nematoda Life Stage, in situ reporter) PMID:15338614
- ampd-1: (Nematoda Life Stage, in situ reporter) PMID:15338614
- atp-2: (Nematoda Life Stage, in situ reporter) PMID:15338614
- cdh-4: (Nematoda Life Stage, in situ reporter) PMID:18328472
- hel-1: (Nematoda Life Stage, in situ reporter) PMID:15338614
- pde-2: (Nematoda Life Stage, in situ reporter) PMID:15338614
- F20D6.11: (Nematoda Life Stage, in situ reporter) PMID:15338614
- sca-1: (Nematoda Life Stage, in situ reporter) PMID:11559701
- ergi-2: (Nematoda Life Stage, in situ reporter) PMID:16480708
- bkip-1: (Nematoda Life Stage, in situ reporter) PMID:21148004
- cct-2: (Nematoda Life Stage, in situ reporter) PMID:15338614
- srh-15 (Serpentine Receptor, class H): (Nematoda Life Stage, in situ reporter) PMID:15338614
- pkc-3 (Protein kinase C-like 3): (Nematoda Life Stage, immunohistochemistry) PMID:9422779
- let-92: (Nematoda Life Stage, in situ reporter) PMID:15338614
- hmg-11: (Nematoda Life Stage, in situ reporter) PMID:15338614
- ncl-1: (Nematoda Life Stage, in situ reporter) PMID:15338614
- F33H2.3: (Nematoda Life Stage, in situ reporter) PMID:15338614

Structure: anal depressor muscle
a single, H-shaped cell which lies just above the anus and connects the roof of the anal canal to the dorsal bodywall; its contractions act to increase the size of the anal opening by lifting the roof of the rectum and hence facilitate expulsion of intestinal contents.
Identifier: WBbt:0004292
Parent terms: is a enteric muscle
